Organism: Homo sapiens
Source: Harmonizome dataset CTD Gene-Chemical Interactions
Set type: chemical
Association: gene-chemical associations by manual literature curation
Measurement: association by literature curation

Genes (9):
- H3-4 (H3.4 histone, cluster member)
- P4HTM (prolyl 4-hydroxylase, transmembrane)
- BBOX1 (gamma-butyrobetaine hydroxylase 1)
- D2HGDH (D-2-hydroxyglutarate dehydrogenase)
- VHL (von Hippel-Lindau tumor suppressor)
- KDM3A (lysine demethylase 3A)
- SLC22A6 (solute carrier family 22 member 6)
- HIF1A (hypoxia inducible factor 1 subunit alpha)
- SLC22A7 (solute carrier family 22 member 7)

Gene set: alpha-ketoglutaric acid
Link: http://ctdbase.org/detail.go?type=chem&acc=C029743
